Organism: Homo sapiens
Source: miEAA, GO Annotations indirect mature

microRNAs (321):
hsa-miR-3689a-3p, hsa-miR-143-5p, hsa-miR-6512-3p, hsa-miR-6724-5p, hsa-miR-6854-5p, hsa-miR-574-5p, hsa-miR-6794-5p, hsa-miR-665, hsa-miR-15a-5p, hsa-miR-5693, hsa-miR-6757-5p, hsa-miR-6846-3p, hsa-miR-7977, hsa-miR-3652, hsa-miR-4704-3p, hsa-miR-3155a, hsa-miR-4311, hsa-miR-2115-3p, hsa-miR-6836-3p, hsa-miR-383-3p, hsa-miR-4691-3p, hsa-miR-548ai, hsa-miR-1224-3p, hsa-miR-6777-5p, hsa-miR-5195-5p,
hsa-miR-1226-5p, hsa-miR-9500, hsa-miR-548s, hsa-miR-4481, hsa-miR-33b-5p, hsa-miR-6877-5p, hsa-miR-4434, hsa-miR-140-3p, hsa-miR-4772-3p, hsa-miR-4428, hsa-miR-504-3p, hsa-miR-551b-5p, hsa-miR-1255a, hsa-miR-4745-5p, hsa-miR-195-5p, hsa-miR-509-5p, hsa-miR-612, hsa-miR-1273h-5p, hsa-miR-6829-3p, hsa-miR-7160-5p, hsa-miR-4476, hsa-miR-1260b, hsa-miR-6779-5p, hsa-miR-765, hsa-miR-6127,
hsa-miR-5700, hsa-miR-4717-3p, hsa-miR-570-5p, hsa-miR-3133, hsa-miR-6165, hsa-miR-6860, hsa-miR-4711-5p, hsa-miR-3689c, hsa-miR-4451, hsa-miR-4285, hsa-miR-223-3p, hsa-miR-193b-3p, hsa-miR-588, hsa-miR-30a-5p, hsa-miR-4701-5p, hsa-miR-4709-5p, hsa-miR-145-5p, hsa-miR-6509-3p, hsa-miR-598-3p, hsa-miR-4771, hsa-miR-3189-3p, hsa-miR-624-3p, hsa-miR-4728-5p, hsa-miR-4471, hsa-miR-10a-5p,
hsa-miR-6879-3p, hsa-miR-181a-2-3p, hsa-miR-6515-5p, hsa-miR-6506-5p, hsa-miR-4668-5p, hsa-miR-6731-5p, hsa-miR-590-3p, hsa-miR-1285-3p, hsa-miR-199b-5p, hsa-miR-449b-3p, hsa-miR-7515, hsa-miR-4271, hsa-miR-4418, hsa-miR-3180, hsa-miR-6755-5p, hsa-miR-7-5p, hsa-miR-6807-5p, hsa-miR-3139, hsa-miR-6758-3p, hsa-miR-6884-5p, hsa-miR-6721-5p, hsa-miR-296-5p, hsa-miR-6799-5p, hsa-miR-6834-5p, hsa-miR-6890-3p,
hsa-miR-1250-3p, hsa-miR-619-5p, hsa-miR-4264, hsa-miR-412-3p, hsa-miR-1295a, hsa-miR-6870-5p, hsa-miR-5008-5p, hsa-miR-15b-5p, hsa-miR-3135b, hsa-miR-3196, hsa-miR-4438, hsa-miR-1304-3p, hsa-miR-4270, hsa-miR-631, hsa-miR-4530, hsa-miR-6875-5p, hsa-miR-4650-5p, hsa-miR-92b-5p, hsa-miR-4663, hsa-miR-16-5p, hsa-miR-6876-5p, hsa-miR-6882-3p, hsa-miR-4435, hsa-miR-4697-3p, hsa-miR-3187-5p,
hsa-miR-194-3p, hsa-miR-548c-3p, hsa-miR-3926, hsa-miR-3937, hsa-miR-4650-3p, hsa-miR-6891-5p, hsa-miR-1273h-3p, hsa-miR-4690-5p, hsa-miR-3661, hsa-miR-3149, hsa-miR-4537, hsa-miR-30b-3p, hsa-miR-6720-5p, hsa-miR-3190-5p, hsa-miR-3934-3p, hsa-miR-4706, hsa-miR-3192-5p, hsa-miR-3612, hsa-miR-4510, hsa-miR-6791-3p, hsa-miR-30d-5p, hsa-miR-3126-5p, hsa-miR-499b-5p, hsa-miR-8068, hsa-miR-484,
hsa-miR-153-5p, hsa-miR-1281, hsa-miR-708-5p, hsa-miR-8085, hsa-miR-625-5p, hsa-miR-5197-3p, hsa-miR-1292-5p, hsa-miR-873-5p, hsa-miR-6781-5p, hsa-miR-5196-5p, hsa-miR-6773-5p, hsa-miR-8059, hsa-miR-658, hsa-miR-3674, hsa-miR-6722-5p, hsa-miR-6499-3p, hsa-miR-3179, hsa-miR-4722-5p, hsa-miR-132-5p, hsa-miR-4700-3p, hsa-miR-6844, hsa-miR-28-5p, hsa-miR-205-3p, hsa-miR-3911, hsa-miR-485-5p,
hsa-miR-6746-3p, hsa-miR-6787-5p, hsa-miR-6851-5p, hsa-miR-1255b-5p, hsa-miR-29b-2-5p, hsa-miR-219b-5p, hsa-miR-586, hsa-miR-3202, hsa-miR-7106-5p, hsa-miR-6133, hsa-miR-4781-5p, hsa-miR-3155b, hsa-miR-24-2-5p, hsa-miR-6853-5p, hsa-miR-21-5p, hsa-miR-6754-5p, hsa-miR-3136-3p, hsa-miR-3619-5p, hsa-miR-5195-3p, hsa-miR-6828-5p, hsa-miR-3166, hsa-miR-379-5p, hsa-miR-338-3p, hsa-miR-6823-5p, hsa-miR-199a-5p,
hsa-miR-4430, hsa-miR-24-1-5p, hsa-miR-149-3p, hsa-miR-3154, hsa-miR-30e-5p, hsa-miR-3065-3p, hsa-miR-4441, hsa-miR-7111-5p, hsa-miR-6085, hsa-miR-4716-3p, hsa-miR-2115-5p, hsa-miR-7851-3p, hsa-miR-6504-3p, hsa-miR-296-3p, hsa-miR-769-5p, hsa-miR-4302, hsa-miR-4515, hsa-miR-6816-5p, hsa-miR-3611, hsa-miR-6832-5p, hsa-miR-509-3-5p, hsa-miR-3180-3p, hsa-miR-1908-5p, hsa-miR-3689d, hsa-miR-4796-3p,
hsa-miR-6734-5p, hsa-miR-214-3p, hsa-miR-4643, hsa-miR-30b-5p, hsa-miR-942-3p, hsa-miR-5186, hsa-miR-6785-5p, hsa-miR-6720-3p, hsa-miR-6889-5p, hsa-miR-542-3p, hsa-miR-650, hsa-miR-663a, hsa-miR-126-3p, hsa-miR-647, hsa-miR-4488, hsa-miR-186-5p, hsa-miR-7151-3p, hsa-miR-26b-5p, hsa-miR-193a-3p, hsa-miR-761, hsa-miR-185-3p, hsa-miR-3148, hsa-miR-604, hsa-miR-5698, hsa-miR-4734,
hsa-miR-3664-3p, hsa-miR-4436a, hsa-miR-184, hsa-miR-3187-3p, hsa-miR-4443, hsa-miR-4516, hsa-miR-6129, hsa-miR-4267, hsa-miR-3173-3p, hsa-miR-5189-5p, hsa-miR-4779, hsa-miR-6797-5p, hsa-miR-1825, hsa-miR-6762-3p, hsa-miR-532-3p, hsa-miR-6778-3p, hsa-miR-1227-5p, hsa-miR-626, hsa-miR-4749-5p, hsa-miR-4260, hsa-miR-122-5p, hsa-miR-5703, hsa-miR-1539, hsa-miR-6786-3p, hsa-miR-3929,
hsa-miR-4475, hsa-miR-3689b-3p, hsa-miR-548ag, hsa-miR-6883-5p, hsa-miR-33a-5p, hsa-miR-7155-3p, hsa-miR-4531, hsa-miR-1264, hsa-miR-493-3p, hsa-miR-6728-5p, hsa-miR-6813-5p, hsa-miR-4697-5p, hsa-miR-3158-5p, hsa-miR-1260a, hsa-miR-8052, hsa-miR-4478, hsa-miR-22-3p, hsa-miR-1237-5p, hsa-miR-1249-5p, hsa-miR-6820-5p, hsa-miR-3199, hsa-miR-4747-5p, hsa-miR-4797-5p, hsa-miR-671-5p, hsa-miR-500b-3p,
hsa-miR-513b-3p, hsa-miR-6829-5p, hsa-miR-5584-5p, hsa-miR-92a-3p, hsa-miR-5000-3p, hsa-miR-548ba, hsa-miR-6780a-5p, hsa-miR-6821-5p, hsa-miR-3529-5p, hsa-miR-6760-5p, hsa-miR-7160-3p, hsa-miR-6825-5p, hsa-miR-6130, hsa-miR-30c-5p, hsa-miR-5187-5p, hsa-miR-4725-3p, hsa-miR-6780b-5p, hsa-miR-4755-3p, hsa-miR-7847-3p, hsa-miR-3135a, hsa-miR-4723-5p

microRNA set: aromatic amino acid transmembrane transporter activity (GO:0015173)
